aspartate-tRNA ligase activity
Xenopus tropicalis, Gene Ontology annotations

Catalysis of the reaction: ATP + L-aspartate + tRNA(Asp) = AMP + diphosphate + L-aspartyl-tRNA(Asp).

Identifier: GO:0004815
Synonyms: aspartyl-tRNA synthetase activity
Parent terms: is a aminoacyl-tRNA ligase activity
Aspect: molecular function
Evidence codes: IBA biological aspect of ancestor; IEA electronic annotation

Genes annotated directly (2):
- dars1 (aspartyl-tRNA synthetase 1): enables, IEA; IBA
- dars2 (aspartyl-tRNA synthetase 2, mitochondrial): enables, IBA
